# Sperm-tail PG-rich repeat

Organism: Homo sapiens
Source: Harmonizome dataset InterPro Predicted Protein Domain Annotations
Set type: protein domain
Association: protein-protein domain associations by sequence similarity to domain signatures
Measurement: association by computational motif search

Genes (7):
- STPG4 (sperm-tail PG-rich repeat containing 4)
- CIMAP1B (ciliary microtubule associated protein 1B)
- STPG2 (sperm tail PG-rich repeat containing 2)
- CIMAP1D (CIMAP1 family member D)
- CIMAP1A (ciliary microtubule associated protein 1A)
- CIMAP1C (ciliary microtubule associated protein 1C)
- STPG1 (sperm tail PG-rich repeat containing 1)

Link: https://www.ebi.ac.uk/interpro/entry/IPR010736
